Gene list: TG(22:6(4Z,7Z,10Z,13Z,16Z,19Z)/22:2(13Z,16Z)/o-18:0)
Species: Homo sapiens
Database: Harmonizome dataset HMDB Metabolites of Enzymes
Link: http://www.hmdb.ca/metabolites/HMDB55934
Set type: metabolite
Association: protein-metabolite associations by manual literature curation
Measurement: association by literature curation

Genes (34):
- CPT1A (carnitine palmitoyltransferase 1A)
- DGAT1 (diacylglycerol O-acyltransferase 1)
- CPT2 (carnitine palmitoyltransferase 2)
- LIPE (lipase E, hormone sensitive type)
- PNLIPRP1 (pancreatic lipase related protein 1)
- MOGAT2 (monoacylglycerol O-acyltransferase 2)
- MOGAT1 (monoacylglycerol O-acyltransferase 1)
- DGAT2 (diacylglycerol O-acyltransferase 2)
- LIPA (lipase A, lysosomal acid type)
- PNLIPRP2 (pancreatic lipase related protein 2 (gene/pseudogene))
- P4HB (prolyl 4-hydroxylase subunit beta)
- PNLIP (pancreatic lipase)
- MOGAT3 (monoacylglycerol O-acyltransferase 3)
- LPL (lipoprotein lipase)
- CETP (cholesteryl ester transfer protein)
- MTTP (microsomal triglyceride transfer protein)
- APOA4 (apolipoprotein A4)
- APOB (apolipoprotein B)
- SLC27A1 (solute carrier family 27 member 1)
- CD36 (CD36 molecule (CD36 blood group))
- APOA1 (apolipoprotein A1)
- PLB1 (phospholipase B1)
- APOC3 (apolipoprotein C3)
- PNPLA4 (patatin like domain 4, phospholipase and triacylglycerol lipase)
- MGLL (monoglyceride lipase)
- CPT1B (carnitine palmitoyltransferase 1B)
- CES1 (carboxylesterase 1)
- CEL (carboxyl ester lipase)
- LIPG (lipase G, endothelial type)
- PNPLA3 (patatin like domain 3, 1-acylglycerol-3-phosphate O-acyltransferase)
- APOA5 (apolipoprotein A5)
- LIPC (lipase C, hepatic type)
- LIPF (lipase F, gastric type)
- APOE (apolipoprotein E)
